antennal lobe glomerulus VA7m
Drosophila melanogaster, FlyBase phenotype annotations (phenotypic class, or the anatomical structure affected)

VA7 glomerulus at the medial edge of the VA7l, dorsolateral to VA2.

Identifier: FBbt:00007102
Synonyms: antennal lobe glomerulus VA7 medial compartment; VA7m
Parent terms: is a antennal lobe glomerulus VA7; is a adult olfactory antennal lobe glomerulus

Genes whose perturbation gives this phenotype (2):
- msi (musashi): msi<1> (cell autonomous) PMID:34525368
- nub (nubbin): nub<2> PMID:17220884
